ZNF124 (zinc finger protein 124)
Homo sapiens, ChEA3 tissue library, colon

Content: genes co-expressed with the factor in samples of this tissue

Co-expressed genes (300):
FNIP1, PLLP, LIN54, CPSF2, PALS2, MAN1A2, B3GALNT2, ZNF451, SAMD8, DPY19L1P2, MINDY2, CDKL4, KLHL28, RIMBP3C, NAPG, RP11-355O1.7, HSPA4L, RPSAP61, UBR1, RP11-728K20.1, ZFX, ZNF121, CLASP2, CCSAP, DDX6,
SPAST, DNA2, IFNA1, GAPVD1, CEP192, CEP97, ZNF286B, ZC3H14, KCNB2, ZNF714, STOX1, CCDC126, FANCM, ZNF184, APPBP2, H1-4, ZNF92, CEP152, TRAPPC8, PPP4R2, RUFY2, RBBP5, GPER1, H3C6, THAP5,
RO60, IFNWP2, MPHOSPH9, MTPAP, RLF, ZNF485, CDK13, SUPV3L1, RP11-1035H13.3, RPL17P22, H4C16, GTF2IP5, DNAH10, GS1-124K5.2, REST, ZNF286A, CHRNA7, ZNF148, MIS18BP1, BTBD1, H4C3, ZNF563, H1-2, FZD3, RP11-667F9.1,
EEF1A1P4, DSTYK, CEP76, AQR, H2BC12, USP37, RP11-342M1.6, ZNF430, ZNF557, STAG1, SLC37A3, DIS3, PDE12, MLH3, TENT4B, CCSER1, EEF1A1P9, FER, DIS3L, GUSBP1, CFAP161, ZBTB41, ZNF876P, HSP90AA6P, SCLT1,
CEP44, IFNA13, H2BC5, ZNF277, ZNF878, ZNF441, SLCO1B7, H4C2, DCUN1D3, NUTM2E, EIF4BP7, NUTM2F, PSMC6, H2BC9, ZYG11B, RP11-849F2.10, RP11-496I2.5, SNIP1, MEMO1, ZNF555, SREK1IP1, SLC25A30, LSM11, THUMPD1, H3C2,
NUP133, H2AC11, TMEM64, CEP350, PRKCI, ANKRD31, NAALADL2, MCM9, TRIP11, RBM27, H2BC12L, TRPM7, SLC9A7, ZNF136, H3C7, CLPX, EML5, ZBTB35, GLCE, DBR1, ZNF501, PMS2P6, ZNF619, MYO9A, DGCR5,
KRABD2, APLF, ZRANB3, LA16C-60G3.6, TRIM13, ZNF443, NUP210L, TTL, MGA, H2AC12, ATP5F1EP2, TXNDC16, MORC3, ZBTB11, KLHL24, LRRC8E, ZNF236, B3GNT4, RP11-723O4.6, H3C1, H2AC7, TAF4B, SIRT1, HACD3, GRK4,
KLHL8, WDR89, WDR45BP1, ZNF616, GPR15, GAS2L3, ZNRF3, TOGARAM1, SMU1, ANKRD13C, PLCG2, CDC14B, H2BC27P, NEMF, RLIM, RP11-125O5.2, SBNO1, DIPK2A, BCL7A, FBXO33, ERCC6L2, ATG14, H2BC6, H2BP1, ANKRD62,
NBAS, MIOS, KLK7, TULP4, AFG2A, AMD1, RP11-1378G18.1, GPR157, OXR1, EEF1GP1, RAPGEF6, METTL8, SNX29P1, ATP6V1E1P1, CDHR3, BAZ1A, TRAPPC6B, MATCAP2, BMPR1A, PDK3, TBC1D15, ZNF491, MSH3, BTBD7, DUXAP9,
MIMS1, KIAA1143, PHAX, FOXK1, NRDE2, APPL1, CCDC138, KLHL7, TRAPPC2, RPS4XP14, S100A5, H2BC17, RAB21, RAB33B, MSX2, PALS1, CCDC91, SLC25A52, INTS2, CCNT1, CTD-2192J16.17, RP11-1415C14.3, RP11-342M1.7, ATP6V1A, STRN3,
POFUT4, RPL32P29, EIF4B, GATC, TXNRD3, EEF1A1P1, H2AC13, PCM1, ZNF627, THEM4, ESCO2, SCN11A, MFN1, ZNF644, IRX2, MED6, PCDHAC1, MBOAT2, TMEM38A, BAMBI, RSRC1, EXOSC6, SLC39A9, GNAT3, HRNR,
H2AC17, ZNF106, H3C10, IFNA8, MSH4, VIRMA, ZNF780B, PRKX, NEB, NEK1, VSNL1, PPP2R5C, HSPA4, CCDC187, SHQ1, NKX2-5, ZNF425, SLCO1B1, KLHL15, TWF1P1, CEP128, TNPO1, DNAH2, P2RX6P, H2AC20
